# GOMF_POTASSIUM_CHANNEL_REGULATOR_ACTIVITY

Organism: Homo sapiens
Source: MSigDB 2026.2.Hs, GO molecular function

potassium channel regulator activity

Members (67):
KCNF1, CAV1, GNG2, PRKACA, PRKACG, ADRB2, SGK1, KCNG2, KCNIP4, LRRC55, KCNS3, AKAP9, DLG1, KCNV2, YWHAE, C8orf44-SGK3, DPP6, SGK3, FHL1, KCNIP2, KCNE4, KCNB2, ARPP19, LRRC38, RASA1,
AMIGO1, SLC5A3, ENSA, SGK2, NEDD4, CHP1, NEDD4L, KCNAB3, WWP2, LRRC52, KCNV1, KCNG4, DRD2, KCNMB1, FLNA, KCNIP3, KCNE2, AKT1, KCNS2, KCNS1, KCNG3, KCNMB4, ABCC9, PRKACB, DPP10,
KCNE1, KCNG1, DRD4, KCNE5, KCNMB2, KCNB1, KCNE3, KCNAB1, SUMO1, KCNK2, KCNAB2, GNB1, CAV3, ANK2, KCNIP1, LRRC26, KCNMB3

Exact source: GO:0015459
